Regulator: Smad7 (SMAD family member 7)
Species: Mus musculus
Database: RegNetwork

Targets (56):
- Rb1cc1 (RB1-inducible coiled-coil 1)
- Smad3 (SMAD family member 3)
- Smad5 (SMAD family member 5)
- Tgfbr1 (transforming growth factor, beta receptor I)
- Ccn2 (cellular communication network factor 2)
- Mstn (myostatin)
- Map2k3 (mitogen-activated protein kinase kinase 3)
- Tfeb (transcription factor EB)
- Bmpr1a (bone morphogenetic protein receptor, type 1A)
- Yap1 (yes-associated protein 1)
- Tab1 (TGF-beta activated kinase 1/MAP3K7 binding protein 1)
- Axin1 (axin 1)
- Pex6 (peroxisomal biogenesis factor 6)
- Tgfbr2 (transforming growth factor, beta receptor II)
- Col1a1 (collagen, type I, alpha 1)
- Col3a1 (collagen, type III, alpha 1)
- Foxp3 (forkhead box P3)
- Sf3b2 (splicing factor 3b, subunit 2)
- Col5a1 (collagen, type V, alpha 1)
- Ep300 (E1A binding protein p300)
- Cdh1 (cadherin 1)
- Adh1 (alcohol dehydrogenase 1 (class I))
- Fn1 (fibronectin 1)
- Egf (epidermal growth factor)
- Axin2 (axin 2)
- Tgfb1 (transforming growth factor, beta 1)
- Smurf2 (SMAD specific E3 ubiquitin protein ligase 2)
- Stat3 (signal transducer and activator of transcription 3)
- Zfyve16 (zinc finger, FYVE domain containing 16)
- Hgf (hepatocyte growth factor)
- Acvr1 (activin A receptor, type 1)
- Prdm16 (PR domain containing 16)
- Smurf1 (SMAD specific E3 ubiquitin protein ligase 1)
- Rnf111 (ring finger protein 111)
- Smad1 (SMAD family member 1)
- Muc4 (mucin 4)
- Smad6 (SMAD family member 6)
- Eif4enif1 (eukaryotic translation initiation factor 4E nuclear import factor 1)
- Usp15 (ubiquitin specific peptidase 15)
- Smad9 (SMAD family member 9)
- Acvr1b (activin A receptor, type 1B)
- Sirt1 (sirtuin 1)
- Ifng (interferon gamma)
- Hmox1 (heme oxygenase 1)
- Klf10 (Kruppel-like transcription factor 10)
- Ppp1r15a (protein phosphatase 1, regulatory subunit 15A)
- Ddx5 (DEAD box helicase 5)
- Srf (serum response factor)
- Smad2 (SMAD family member 2)
- Uchl5 (ubiquitin carboxyl-terminal esterase L5)
- Zmym2 (zinc finger, MYM-type 2)
- Scgb3a2 (secretoglobin, family 3A, member 2)
- Bmpr2 (bone morphogenetic protein receptor type 2)
- Klf11 (Kruppel-like transcription factor 11)
- Runx2 (runt related transcription factor 2)
- Tnf (tumor necrosis factor)
